Organism: Homo sapiens
Source: Probes & Drugs

Targets (8):
- P2RX1 (purinergic receptor P2X 1): biochemical pActivity 7.85
- RECQL (RecQ like helicase): biochemical pActivity 4.45
- MAPT (microtubule associated protein tau): biochemical pActivity 4.7
- P2RX7 (purinergic receptor P2X 7): biochemical pActivity 6.22
- THRB (thyroid hormone receptor beta): biochemical pActivity 4.5
- TDP1 (tyrosyl-DNA phosphodiesterase 1): biochemical pActivity 5.35
- ALDH1A1 (aldehyde dehydrogenase 1 family member A1): biochemical pActivity 4.5
- FFP: biochemical pActivity 4.4

Compound: PPNDS (tetrasodium)
